# snRNP Assembly

Organism: Rattus norvegicus
Source: Reactome, Enrichment Map gene sets
Note: members projected from human orthologs

Genes (49):
Aaas Clns1a Ddx20 Gemin2 Gemin4 Gemin5 Gemin6 Gemin7 Gemin7l1 Gemin8 Ndc1 Nup107 Nup133 Nup153 Nup155 Nup160 Nup188 Nup205 Nup210 Nup214 Nup35 Nup37 Nup42 Nup43 Nup50
Nup54 Nup58 Nup62 Nup85 Nup88 Nup93 Nup98 Pom121 Prmt5 Rae1 Ranbp2 Sec13 Smn1 Snrpb Snrpd1 Snrpd2 Snrpd3 Snrpe Snrpf Snrpg Snupn Tgs1 Tpr Wdr77

Identifier: 10184911
